Organism: Homo sapiens
Source: Rat Genome Database disease ontology annotations
Evidence codes: EXP inferred from experiment; IAGP association of genotype and phenotype; IEP expression pattern; ISS sequence or structural similarity

Genes annotated directly (4):
- ALAS2 (5'-aminolevulinate synthase 2): severity, IAGP PMID:21653323
- FECH (ferrochelatase): IAGP PMID:8601739; IEP PMID:1184741
- GATA1 (GATA binding protein 1): IAGP from ClinVar PMID:11809723
- UROS (uroporphyrinogen III synthase): EXP from CTD; IAGP from ClinVar; IAGP from OMIM; 10 more | susceptibility, IAGP PMID:30454868

Disease: cutaneous porphyria
An autosomal recessive porphyria that is due to a deficiency of UROPORPHYRINOGEN III SYNTHASE in the BONE MARROW; also known as congenital erythropoietic porphyria. This disease is characterized by SPLENOMEGALY; ANEMIA; photosensitivity; cutaneous lesions; accumulation of hydroxymethylbilane; and increased excretion of UROPORPHYRINS and COPROPORPHYRINS.
Identifier: DOID:13271
Synonyms: CEP; congenital erythropoietic porphyria; deficiency of uroporphyrinogen III synthase; Erythropoietic Porphyrias; Gunther's Disease; Gunther Disease
Parent terms: is a porphyria; is a Genetic Skin Diseases
